RNA fragment catabolic process
Sus scrofa, Gene Ontology annotations

The chemical reactions and pathways resulting in the breakdown of a fragment of RNA, such as excised introns or sequences removed from ribosomal RNA during processing.

Identifier: GO:0000292
Synonyms: RNA fragment breakdown; RNA fragment catabolism; RNA fragment degradation
Parent terms: is a RNA catabolic process
Aspect: biological process
Evidence codes: IEA electronic annotation

Genes annotated directly (1):
- DBR1 (debranching RNA lariats 1): involved in, IEA
